Organism: Mus musculus
Source: MSigDB 2026.2.Mm, Mammalian Phenotype Ontology

Members (85):
Tnfrsf1a, Madcam1, Prkdc, Tnf, Tnfsf11, Nfkb1, Ltbr, Tcirg1, Birc3, Cyld, Lyn, Itga4, Rorc, Socs1, Pou2af1, Bcl3, Id2, Il2rg, Aqp3, Ltb, Foxp3, Relb, Sash3, Bcl6, Ctnnb1,
Nfkbia, Rag2, Tox, Car6, Ighm, Fgl2, Tnfrsf11a, Sharpin, Rgs1, Lta, Mir155, Prkcz, Trp53, Icos, Lgals9, Cd79b, Tgfb1, Ptpn6, Gcsam, Cd207, Cbfb, Itgb7, Cacnb4, Ccr7, Fas,
Cxcr5, Cxcl13, Rigi, Igkc, Ikzf1, Gfra1, Il7, Dock2, Spib, Tnfrsf13b, Cebpb, Tlr7, Nfkb2, Prkcd, Jak3, Stk4, Foxn1, Wipf1, Il7r, Nod2, Sppl2a, Pten, Polm, Irak3, Nkx2-3,
Tnip1, Pycard, Ptpn22, Agr2, Nlrp6, Runx1, Ccr6, Aicda, Pik3cd, Map3k14

Gene set: MP_ABNORMAL_MUCOSA_ASSOCIATED_LYMPHOID_TISSUE_MORPHOLOGY
any structural anomaly of the regional immune system associated with the mucosa
Exact source: MP:0002377
